Monkeypox virus Zaire-96-I-16 Tumor necrosis Factor-receptor like protein (gene: K1R)
Homo sapiens, Enrichr library Virus-Host PPI P-HIPSTer 2020

Set type: human proteins that interact, or are predicted to interact, with a virus or viral protein
Resource: http://phipster.org/

Genes (23):
- ATM (ATM serine/threonine kinase)
- B2M (beta-2-microglobulin)
- BRCA1 (BRCA1 DNA repair associated)
- BTLA (B and T lymphocyte associated)
- CD40LG (CD40 ligand)
- CD8A (CD8 subunit alpha)
- FASLG (Fas ligand)
- FN1 (fibronectin 1)
- GRB2 (growth factor receptor bound protein 2)
- LTA (lymphotoxin alpha)
- MSN (moesin)
- PDCD1LG2 (programmed cell death 1 ligand 2)
- SRC (SRC proto-oncogene, non-receptor tyrosine kinase)
- STAT1 (signal transducer and activator of transcription 1)
- STAT3 (signal transducer and activator of transcription 3)
- TNF (tumor necrosis factor)
- TNFRSF11A (TNF receptor superfamily member 11a)
- TNFRSF1A (TNF receptor superfamily member 1A)
- TNFRSF4 (TNF receptor superfamily member 4)
- TNFSF11 (TNF superfamily member 11)
- TNFSF14 (TNF superfamily member 14)
- TNFSF4 (TNF superfamily member 4)
- TTN (titin)
